Organism: Danio rerio
Source: Alliance of Genome Resources disease annotations
Evidence codes: IEA electronic annotation

Associated genes (1):
- tecta (tectorin alpha): implicated via orthology, IEA based on TECTA (Hsa), Tecta (Mmu)

Disease: autosomal dominant nonsyndromic deafness 12
An autosomal dominant nonsyndromic deafness that is characterized by prelingual onset and mid-frequency hearing loss and has material basis in mutation in the TECTA gene on chromosome 11q23.
Identifier: DOID:0110544
Synonyms: autosomal dominant deafness 12; autosomal dominant deafness 8; autosomal dominant deafness 8/12; AUTOSOMAL DOMINANT NONSYNDROMIC HEARING LOSS 12; DFNA12; DFNA8
Parent terms: is a autosomal dominant nonsyndromic deafness
